Organism: Homo sapiens
Source: DGIdb

Targets (5):
- ALDH1A1 (aldehyde dehydrogenase 1 family member A1): DTC
- APEX1 (apurinic/apyrimidinic endodeoxyribonuclease 1): DTC
- NFE2L2 (NFE2 like bZIP transcription factor 2): DTC
- RECQL (RecQ like helicase): DTC
- VDR (vitamin D receptor): DTC

Compound: CHRYSOPHANOL
